RPS6KA5 (ribosomal protein S6 kinase A5)
Homo sapiens, KEA3, PTMsigDB library

Content: substrates from PTMsigDB

Substrates (12):
ATF1, ATXN1, CREB1, ELK1, H2AC13, H3C1, RARA, RELA, RPS6KA5, SRF, TH, WNK1
